Phelan-McDermid syndrome
Rattus norvegicus, Rat Genome Database disease ontology annotations

A chromosomal deletion syndrome that has material basis in a deletion, translocation, ring chromosome formation or other structural change of the terminal end of chromosome 22 in the 22q13 region or a disease-causing mutation of the SHANK3 gene and that is characterized by neonatal hypotonia, absent to severely delayed speech, global developmental delay, and minor dysmorphic facial features. Most cases of 22q13.3 deletion syndrome are not inherited with 20% of cases (autosomal dominant) inherited from a parent. The deletion occurs most often as a random event during the formation of reproductive cells (eggs or sperm) or in early fetal development.

Identifier: DOID:0080354
Synonyms: 22q13.3 deletion syndrome; 22q13 deletion syndrome; chromosome 22q13.3 deletion syndrome; monosomy 22q13; monosomy 22q13 syndrome; PHMDS
Parent terms: is a chromosomal deletion syndrome
Evidence codes: IMP mutant phenotype; ISO sequence orthology; ISS sequence or structural similarity

Genes annotated directly (5):
- Tcf20 (transcription factor 20): ISS from MouseDO
- Shank3<em1Bux>: IMP PMID:28139198
- Ins2 (insulin 2): ISO from CTD PMID:18948358
- Col4a5 (collagen type IV alpha 5 chain): ISO from ClinVar PMID:25741868
- Shank3 (SH3 and multiple ankyrin repeat domains 3): IMP PMID:28139198; ISO from OMIM; ISO from CTD PMID:16284256; 2 more
